Organism: Mus musculus
Source: Mouse Genome Informatics, Mammalian Phenotype annotations of single-gene genotypes

Genes whose perturbation gives this phenotype (6):
- Calca (calcitonin/calcitonin-related polypeptide, alpha): Calca<tm1Hku>/Calca<tm1Hku> PMID:11717154
- Chga (chromogranin A): Chga<tm1Gnh>/Chga<tm1Gnh> PMID:16556729
- Fto (FTO alpha-ketoglutarate dependent dioxygenase): Fto<I367F>/Fto<I367F> PMID:19680540
- Lep (leptin): Lep<ob>/Lep<ob> PMID:1382044
- Pdc (phosducin): Pdc<tm1Luhe>/Pdc<tm1Luhe> PMID:19959875
- Prkaa2 (protein kinase, AMP-activated, alpha 2 catalytic subunit): Prkaa2<tm1.1Vio>/Prkaa2<tm1.1Vio> PMID:12511592

Further genes annotated to more specific terms (3):
- Pomc (pro-opiomelanocortin-alpha)
- Adipoq (adiponectin, C1Q and collagen domain containing)
- Gnas (GNAS complex locus)

Phenotype: abnormal urine catecholamine level
any anomaly in the urinary amount of catecholamines, including adrenaline, noradrenaline and L-dopamine; catecholamines act as hormones or neurotransmitters and are derived from the amino acid tyrosine
Identifier: MP:0011478
Parent terms: is a abnormal urine homeostasis; is a abnormal catecholamine level
Child terms with annotated genes: increased urine catecholamine level (3); decreased urine catecholamine level (1)
